microRNA set: regulation of cell adhesion
Species: Homo sapiens
Database: miEAA, miRPathDB GO Biological process mature

microRNAs (54):
- hsa-miR-155-5p
- hsa-miR-9-5p
- hsa-miR-1-3p
- hsa-miR-200c-3p
- hsa-miR-16-5p
- hsa-miR-135a-5p
- hsa-miR-96-5p
- hsa-miR-199a-5p
- hsa-miR-29b-3p
- hsa-miR-497-5p
- hsa-miR-524-5p
- hsa-miR-27a-5p
- hsa-miR-125a-5p
- hsa-miR-148a-3p
- hsa-miR-6716-3p
- hsa-miR-6755-3p
- hsa-miR-214-3p
- hsa-miR-138-5p
- hsa-miR-29a-3p
- hsa-miR-145-5p
- hsa-let-7g-3p
- hsa-miR-5787
- hsa-miR-187-3p
- hsa-miR-1471
- hsa-miR-29c-3p
- hsa-miR-127-3p
- hsa-miR-224-5p
- hsa-miR-203a-3p
- hsa-miR-422a
- hsa-miR-429
- hsa-miR-378a-3p
- hsa-miR-23a-3p
- hsa-miR-206
- hsa-miR-125b-5p
- hsa-miR-34c-5p
- hsa-miR-31-5p
- hsa-miR-34a-5p
- hsa-miR-4505
- hsa-miR-451a
- hsa-miR-205-5p
- hsa-miR-126-3p
- hsa-miR-195-5p
- hsa-miR-184
- hsa-miR-200b-3p
- hsa-miR-21-5p
- hsa-miR-15b-5p
- hsa-miR-495-3p
- hsa-miR-3191-5p
- hsa-miR-146a-5p
- hsa-miR-200a-3p
- hsa-miR-22-3p
- hsa-miR-182-5p
- hsa-miR-124-3p
- hsa-miR-625-3p
